# myosin II binding

Organism: Caenorhabditis elegans
Source: Gene Ontology annotations
Aspect: molecular function
Evidence codes: IBA biological aspect of ancestor

Binding to a class II myosin, any member of the class of 'conventional' double-headed myosins that includes muscle myosin.

Genes annotated directly (2):
- lgl-1 (Lethal giant larvae homologue 2 domain-containing protein): enables, IBA
- tom-1 (Lethal giant larvae homologue 2 domain-containing protein;V-SNARE coiled-coil homology domain-containing protein): enables, IBA

Further genes annotated to more specific terms (2):
- lim-8 (PDZ domain-containing protein)
- par-1 (Serine/threonine-protein kinase par-1)

Identifier: GO:0045159
Parent terms: is a myosin binding
Child terms with annotated genes: myosin II heavy chain binding (2)
